presynaptic cytoskeleton (GO:0099569)
Mus musculus, miEAA, GO Annotations indirect mature

microRNAs (30):
- mmu-miR-297a-5p
- mmu-miR-466f-3p
- mmu-miR-1187
- mmu-miR-466b-3p
- mmu-miR-466a-3p
- mmu-miR-297b-5p
- mmu-miR-466p-3p
- mmu-miR-466d-3p
- mmu-miR-466o-3p
- mmu-miR-136-5p
- mmu-miR-297b-3p
- mmu-miR-466a-5p
- mmu-miR-466p-5p
- mmu-miR-340-5p
- mmu-miR-1941-3p
- mmu-miR-466m-3p
- mmu-miR-1198-5p
- mmu-miR-297c-5p
- mmu-miR-467g
- mmu-miR-466e-3p
- mmu-miR-466e-5p
- mmu-miR-329-3p
- mmu-miR-466c-3p
- mmu-miR-362-3p
- mmu-miR-466i-3p
- mmu-miR-511-3p
- mmu-miR-181a-5p
- mmu-miR-1b-5p
- mmu-miR-15a-5p
- mmu-miR-5136
